# ZNF891 (zinc finger protein 891)

Organism: Homo sapiens
Source: ChEA3 tissue library, prostate
Content: genes co-expressed with the factor in samples of this tissue

Co-expressed genes (300):
ZNF793 CATSPER2 AGO3 ZNF562 ACOT11 SMAD2 ZNF493 ZNF506 NIBAN3 ZNF283 ZNF26 ZFP14 ATXN3 MACROD2 OLA1P3 CCDC125 TEX9 GALR1 AKR1B15 DMAC2L ABCA9 C12orf76 MPV17L SLC35E3 KLRD1
RP11-307A17.2 FAM227A AMN1 MAGI2 SHPRH KIR3DX1 PLEKHA5 ZNF382 ERVW-1 ZNF519 WTIP ANKLE1 CRYBB2P1 HELB ZNF383 AL023806.1 ARL17B ZNF667 FAM47E SLC27A5 MDM4 RP11-10O17.1 HERC2P5 AL136097.1 ZNF333
HERC2P8 PCDHA4 RP11-9J18.1 MBD5 ZNF445 GTF2IRD2 ZNF470 ABRAXAS1 ZNF347 FAM241A PDE6A FAM221A CYB5R5 POU5F2 C4BPB CHST12 SMG1P7 RP11-308D16.2 ALG11 ZNF774 REV3L ZNF611 WHAMMP3 B4GALNT2 RYR3
TPH2 NPIPB4 CCDC30 HLA-L GABPB2 N4BP2L2 CFAP70 SSTR2 RP11-455G16.1 SLC14A2 MTO1 ZNF280D NOTCH2NLA ZNF431 NEDD4 CFLAR HINFP HLA-DQA1 RP11-226E21.4 ODF2L FGF13 STK33 C5AR2 CSPG4P12 CYB5R4
PPP2R2B KLHL6 ZNF37BP TTC7B TSPAN10 AC073333.1 RPS6KA5 TRMT9B SLC60A2 CECR7 ZNF850 RP11-124L9.2 GSG1 ZBTB25 ZNF483 ASPA DPY19L2P2 NPAP1 AC008072.1 WDPCP CCDC122 CEP43 LRCH3 KYNU REL
USP49 ZNF670-ZNF695 ABCA6 AP4S1 ZNF814 TAC4 AC009060.1 DNAL1 GK5 CTD-2554C21.2 ORC4 ZNF587B FBXL20 NOPCHAP1 TVP23C ARL10 ACSM2A ZNF345 KLF8 DTWD1 SLFN12L SPATA6L MED28 AC156455.2 ZNF200
DLEU1 MCF2L2 CTC-281F24.3 KCNJ5 FBXL2 TCAF2 LRP2BP HYKK RPAP2 ZNF587 ZSCAN30 KRABD5 HOOK3 INO80C ZNF37A SBF2 CACNA1A INTS6 ATP9B GTF2IP7 C4orf36 CNKSR3 ZDHHC15 LINC02898 LRRC37A3
ZNF268 DIP2C-AS1 DET1 CLN5 BAZ2B APOL4 FSIP2 ACSF3 ZNF660 MYORG TMEM212 CARINH TRIM72 ZBTB8B GPR82 CTD-2245F17.3 GADL1 OPHN1 CACNB4 GPALPP1 PTCHD1 CAPS2 DYNAP ZNF8 ARIH1
UBAP1L LRRC57 SHC4 C2orf92 GPR155 NKTR POC1B EFHC1 KCNE4 TOGARAM2 ZNF713 CDKL5 BBIP1 ZNF549 RP11-437B10.1 ZC3H11D GOLGA2P5 L3MBTL1 MORC4 MIPOL1 RSKR TCTN1 ZNF141 TSSC2 MAPKAPK5
GLIPR1L2 ZNF621 RAD51D RP11-153M7.3 ALPK1 MLYCD PFN1P2 NBPF9 UNC80 BMS1P1 ICA1L RORA SMG1 DDHD1 DRC8 ITK EXOSC6 KATNAL2 EYS C8orf34 ZNF665 ZNF233 ZNF546 HTRA4 ZNF527
NPHP3 AC079753.4 CA5B LINC02210 TMEM45A WHAMMP2 ANKS4B RP5-1000K24.2 MTRFR PIGL DCDC1 ZNF234 FRK SPN ZNF439 ARID1B RP11-646I6.3 PHC3 ZNF674 RP11-1023L17.1 RNF125 KPNA5 CATSPERG PAPPA AC092881.1
EFCAB6 TLCD2 C2CD3 ZNF529 LHFPL5 FRA10AC1 RILPL1 ABCC9 MLANA AC109486.1 PARP15 IGFL4 KIAA2012 AL596220.1 XKR4 MYO9A HYPK NANOG RP11-551L14.4 ZNF841 ZBTB37 ZNF557 BLOC1S6 SULT1B1 SFT2D2
